# autosomal dominant nonsyndromic deafness 74

Organism: Caenorhabditis elegans
Source: Alliance of Genome Resources disease annotations
Evidence codes: IEA electronic annotation

An autosomal dominant nonsyndromic deafness that has material basis in heterozygous mutation in the PDE1C gene on chromosome 7p14.3.

Associated genes (1):
- pde-1 (Phosphodiesterase;putative 3',5'-cyclic phosphodiesterase pde-1): implicated via orthology, IEA based on PDE1C (Hsa)

Identifier: DOID:0112165
Synonyms: autosomal dominant deafness 74; DFNA74; HEARING LOSS, AUTOSOMAL DOMINANT 74
Parent terms: is a autosomal dominant nonsyndromic deafness
